Organism: Homo sapiens
Source: Enrichr library HMDB Metabolites
Set type: enzymes and proteins linked to a metabolite
Resource: http://www.hmdb.ca/downloads

Genes (41):
AK3, CAD, CANT1, CTPS1, CTPS2, DKFZP686D10173, ENTPD1, ENTPD3, ENTPD8, ITPA, NME1, NME2, NME4, NME6, NME7, NUDT2, PFKL, PFKM, PFKP, PKLR, PKM, POLR1A, POLR1B, POLR1C, POLR1D,
POLR1E, POLR1H, POLR2A, POLR2B, POLR3A, POLR3D, POLR3G, POLR3GL, POLR3H, POLR3K, POLRMT, UAP1, UCK1, UCK2, UCKL1, UGP2

Gene list: UTP (HMDB00285)
